small nuclear ribonucleoprotein complex
Candida dubliniensis CD36, Gene Ontology annotations

A ribonucleoprotein complex that contains at least one RNA of the small nuclear RNA (snRNA) class and as well as its associated proteins. These are typically named after the snRNA(s) they contain, e.g. U1 snRNP, U4/U6 snRNP, or 7SK snRNP. Many, of these complexes become part of the spliceosome involved in splicing of nuclear mRNAs. Others are involved in regulation of transcription elongation or 3'-end processing of replication-dependent histone pre-mRNAs.

Identifier: GO:0030532
Synonyms: small nuclear ribonucleoprotein; snRNP
Parent terms: is a Sm-like protein family complex; is a nuclear protein-containing complex; is a ribonucleoprotein complex
Child terms with annotated genes: spliceosomal snRNP complex (13)
Aspect: cellular component
Evidence codes: IEA electronic annotation

Genes annotated directly (1):
- SMD2 (mRNA splicing protein): part of, IEA

Further genes annotated to more specific terms (12):
CD36_18520 CD36_33130 CD36_41270 CD36_52600 CD36_53180 CD36_60460 CD36_72250 CD36_85510 LSM6 SMD3 SMX4 SNP3
